GO term: P granule organization
Species: Danio rerio
Database: Gene Ontology annotations
Description: A process that is carried out at the cellular level which results in the assembly, arrangement of constituent parts, or disassembly of polar granules, cytoplasmic, non-membranous RNA/protein complex aggregates in the primordial germ cells of many higher eukaryotes.
Identifier: GO:0030719
Synonyms: polar granule organisation; polar granule organization and biogenesis
Parent terms: is a organelle organization; part of germ plasm assembly
Child terms with annotated genes: P granule assembly (1)
Aspect: biological process
Evidence codes: IBA biological aspect of ancestor; IEA electronic annotation; IMP mutant phenotype; ISS sequence or structural similarity

Genes annotated directly (10):
- tdrd15 (tudor domain containing 15): involved in, IBA; IEA
- tdrd6b (tudor domain containing 6b): involved in, IEA
- tdrd7b (tudor domain containing 7 b): involved in, IBA
- stk31 (serine/threonine kinase 31): involved in, IEA
- tdrd7a (tudor domain containing 7 a): acts upstream of or within, IMP PMID:18507824 | involved in, IBA
- tdrd6a (tudor domain containing 6a): involved in, IBA; IEA
- dctn2 (dynactin subunit 2): acts upstream of or within, IMP PMID:18507824
- tdrd1 (tudor domain containing 1): acts upstream of or within, IMP PMID:21743441 | involved in, IBA; IEA
- tdrd5 (tudor domain containing 5): involved in, ISS
- pld6 (phospholipase D family, member 6): involved in, ISS
